# MP:0001125 abnormal oocyte morphology

Organism: Mus musculus
Source: Enrichr library MGI Mammalian Phenotype 2017
Set type: genes associated with a phenotype

Genes (33):
Zp3, Terc, Nobox, Casp2, Nos3, Ubb, Foxo3, Sh2b1, Nrip1, Npm2, Cdc25b, Padi6, Ambp, Cdc20, Mcm8, Ddx4, Fmn2, Brwd1, Cdk2, Adrm1, Bmp15, Lfng, Kit, Ptger2, Gpr3,
Sox3, Taf4b, Fads2, Tbpl2, Ccnb1ip1, Tdrd1, Pabpc1l, Eef2k
